Organism: Rattus norvegicus
Source: Rat Genome Database disease ontology annotations
Evidence codes: ISO sequence orthology

Genes annotated directly (1):
- Optn (optineurin): ISO from ClinVar PMID:11834836

Disease: Glaucoma 1, Open Angle, E
Identifier: DOID:9007708
Synonyms: GLC1E
Parent terms: is a primary open angle glaucoma
